Organism: Homo sapiens
Source: Enrichr library lncHUB lncRNA Co-Expression
Set type: genes whose expression correlates most with the named gene across public RNA-seq samples
Resource: https://amp.pharm.mssm.edu/lnchub/

Genes (100):
CACNG8, SCN2A, NRGN, GABRG2, JPH3, SYN2, CA11, CALM3, ELMOD1, CREG2, PRKAR1B, RTN1, HTR5A, CHN1, SLC1A2, NCS1, TMEM151B, GABRA1, SYT1, OR14I1, HIPK4, PNMA8C, SNAP91, MAGEE1, KCNV1,
SCN2B, KCNA2, RFPL1, ERC2, SNCB, ATP2B2, RAB6B, CELF5, KIAA0513, VSNL1, C11orf87, CHD5, KCNC1, TAFA1, SYT16, NAPB, SNAP25, CAMKV, PRKCG, CCK, MCHR2, MAP1A, TBR1, KIF5A, DLG4,
SLC12A5, NCDN, SLC4A10, SMIM43, SVOP, DIRAS2, RGS7BP, ADAM11, DNM1, HPCAL4, SLC6A7, GRIN1, STX1B, GABRA4, SV2B, SYN1, RAB3A, GNG3, GRM3, PHYHIP, CAMK2A, NAP1L2, HTR2A, AK5, SH3GL2,
DNAJC6, SCN8A, DDN, PACSIN1, KCNJ4, MYT1L, NEUROD6, KCNS2, FRMPD4, PRRT2, BSN, CNKSR2, CABP1, CYP46A1, PTPN5, KCNJ9, CACNG3, RIMS3, RBFOX1, PHF24, SULT4A1, FBXL16, GRIN2B, SLC17A7, ENC1

Gene list: HTR5A-AS1
